Organism: Danio rerio
Source: Alliance of Genome Resources disease annotations
Evidence codes: IEA electronic annotation

Associated genes (6):
- cdkn1a (cyclin dependent kinase inhibitor 1A): marker via orthology, IEA based on CDKN1A (Hsa)
- hpgd (15-hydroxyprostaglandin dehydrogenase): marker via orthology, IEA based on HPGD (Hsa)
- men1 (multiple endocrine neoplasia I): implicated via orthology, IEA based on Men1 (Mmu)
- ptgs2a (prostaglandin-endoperoxide synthase 2a): marker via orthology, IEA based on PTGS2 (Hsa)
- ptgs2b (prostaglandin-endoperoxide synthase 2b): marker via orthology, IEA based on PTGS2 (Hsa)
- zgc:56585 (zgc:56585): marker via orthology, IEA based on HPGD (Hsa)

Further genes annotated to more specific terms (1):
gpr101

Disease: growth hormone secreting pituitary adenoma
A pituitary tumor that secretes GROWTH HORMONE. In humans, excess HUMAN GROWTH HORMONE leads to ACROMEGALY.
Identifier: DOID:6255
Synonyms: acromegaly due to pituitary adenoma; ACROMEGALY DUE TO PITUITARY ADENOMA 1; familial somatotrophinoma; FIS; GH Secreting Pituitary Adenoma; GH-Secreting Pituitary Adenomas
Parent terms: is a functioning pituitary adenoma
Child terms with annotated genes: growth hormone secreting pituitary adenoma 2 (1)
